Organism: Saccharomyces cerevisiae
Source: YeastEnrichr library GO Biological Process 2018
Set type: genes annotated to a Gene Ontology biological process

Genes (20):
- PFU1 (Pfu1p)
- DAS1 (SCF ubiquitin ligase complex subunit DAS1)
- RAD7 (UV-damaged DNA-binding protein RAD7)
- HRT3 (SCF ubiquitin ligase complex subunit HRT3)
- UCC1 (Ucc1p)
- MET30 (ubiquitin-binding SDF ubiquitin ligase complex subunit MET30)
- HRT1 (SCF ubiquitin ligase complex subunit HRT1)
- CDC4 (SCF ubiquitin ligase complex subunit CDC4)
- RRT13 (Rrt13p)
- CDC34 (SCF E2 ubiquitin-protein ligase catalytic subunit CDC34)
- MDM30 (SCF ubiquitin ligase complex subunit MDM30)
- UFO1 (SCF ubiquitin ligase complex subunit UFO1)
- MFB1 (Mfb1p)
- SKP1 (SCF ubiquitin ligase subunit SKP1)
- DIA2 (DNA-binding SCF ubiquitin ligase subunit DIA2)
- YDR131C (uncharacterized protein)
- SAF1 (SCF ubiquitin ligase complex subunit SAF1)
- CDC53 (cullin CDC53)
- AMN1 (Amn1p)
- GRR1 (SCF ubiquitin ligase complex subunit GRR1)

Gene list: SCF-dependent proteasomal ubiquitin-dependent protein catabolic process (GO:0031146)
